Organism: Homo sapiens
Source: Harmonizome dataset GO Biological Process Annotations 2015
Set type: biological process

Genes (2840):
AAAS, AANAT, ABCB6, ABLIM2, ABLIM3, ABRA, ABT1, ACACA, ACACB, ACAD8, ACOT7, ACTL6A, ACTL6B, ACTR5, ACTR8, ADA, ADA2, ADCY1, ADCY10, ADCY2, ADCY3, ADCY4, ADCY5, ADCY6, ADCY7,
ADCY8, ADCY9, ADIRF, ADK, ADM, ADNP, ADNP2, ADORA2A, ADRM1, ADSL, ADSS1, ADSS2, AEBP1, AEBP2, AFF3, AFF4, AFMID, AGO1, AGO2, AHR, AHRR, AIRE, AJUBA, AK1, AK2,
AK3, AK5, AK7, AK8, AK9, AKIRIN2, AKNA, ALAD, ALAS1, ALAS2, ALDH18A1, ALDH4A1, ALDOA, ALKBH4, ALX1, ALX3, ALX4, ALYREF, AMD1, AMPD1, AMPD2, AMPD3, ANG, ANK1, ANP32A,
APBB1, APEX1, APRT, AQP1, AR, ARGFX, ARGLU1, ARHGAP22, ARHGAP35, ARID1A, ARID1B, ARID2, ARID3A, ARID3B, ARID3C, ARID4A, ARID4B, ARID5A, ARID5B, ARNT, ARNT2, ARRB1, ARRB2, ARX, ASCC1,
ASCC2, ASCC3, ASCL1, ASCL2, ASCL3, ASCL4, ASF1A, ASF1B, ASH1L, ASH2L, ASMT, ASPDH, ASXL1, ASXL2, ASXL3, ATAD2, ATF1, ATF2, ATF3, ATF4, ATF5, ATF6, ATF6B, ATF7, ATF7IP,
ATF7IP2, ATG16L1, ATG16L2, ATG5, ATG7, ATIC, ATMIN, ATN1, ATOH1, ATOH7, ATOH8, ATP1B4, ATP5F1A, ATP5F1B, ATP5F1C, ATP5F1D, ATP5F1E, ATP5IF1, ATP5MC1, ATP5MC2, ATP5MC3, ATP5ME, ATP5MF, ATP5MG, ATP5MGL,
ATP5PB, ATP5PD, ATP5PF, ATP5PO, ATP6V0A1, ATP6V0A2, ATP6V0A4, ATRX, ATXN1, ATXN1L, ATXN3, ATXN3L, ATXN7, ATXN7L3, BACH1, BACH2, BAHD1, BANP, BARHL1, BARHL2, BARX1, BARX2, BATF, BATF2, BATF3,
BAZ1A, BAZ1B, BAZ2A, BAZ2B, BBX, BCAS3, BCL11A, BCL11B, BCL3, BCL6, BCL9L, BCLAF1, BCOR, BCORL1, BDP1, BHLHA15, BHLHA9, BHLHE22, BHLHE23, BHLHE40, BHLHE41, BIRC2, BIRC5, BMAL1, BMAL2,
BMPR1A, BMPR2, BNC1, BNC2, BPTF, BRD2, BRD3, BRD4, BRD7, BRD8, BRD9, BRDT, BRF1, BRF2, BRMS1, BRMS1L, BRPF1, BRWD1, BSX, BTF3, BTG2, BTK, BUD23, BZW1, C1D,
C1QBP, C5AR1, CAD, CALCOCO1, CALCRL, CAMTA1, CAMTA2, CAND2, CARF, CARM1, CASP8AP2, CASZ1, CAVIN1, CAVIN4, CBFA2T3, CBFB, CBX2, CBX3, CBX4, CBX6, CBX7, CBX8, CC2D1A, CC2D1B, CCAR1,
CCDC59, CCDC85B, CCN2, CCNC, CCND1, CCNH, CCNK, CCNL1, CCNL2, CCNT1, CCNT2, CDA, CDC40, CDC5L, CDC73, CDCA7, CDCA7L, CDK7, CDK8, CDK9, CDKN2B, CDKN2D, CDX2, CDX4, CDYL,
CEBPA, CEBPB, CEBPD, CEBPE, CEBPG, CEBPZ, CENPF, CENPU, CGAS, CGGBP1, CHAF1B, CHCHD10, CHCHD3, CHD1, CHD2, CHD3, CHD4, CHD5, CHD6, CHD7, CHD8, CHD9, CHEK2, CHMP1A, CHRAC1,
CHTOP, CHURC1, CIART, CIC, CIDEA, CIDEC, CIITA, CIPC, CIRSR, CITED1, CITED2, CITED4, CLOCK, CLP1, CMPK1, CMPK2, CNBP, CNOT1, CNOT10, CNOT11, CNOT2, CNOT3, CNOT6, CNOT6L, CNOT7,
CNOT8, CNOT9, COASY, COL4A2, COMMD1, COMMD10, COMMD2, COMMD3, COMMD4, COMMD5, COMMD6, COMMD7, COMMD8, COMMD9, COPRS, COPS2, COPS5, COX10, COX15, CPOX, CPSF1, CPSF2, CPSF3, CPSF7, CRCP,
CREB1, CREB3, CREB3L1, CREB3L2, CREB3L3, CREB3L4, CREB5, CREBBP, CREBL2, CREBRF, CREBZF, CREM, CRTC1, CRTC2, CRTC3, CRX, CRY1, CRY2, CSNK2A1, CSNK2A2, CSRNP1, CSRNP2, CSRNP3, CSTF1, CSTF2,
CSTF3, CTBP1, CTBP2, CTCF, CTCFL, CTDP1, CTNNB1, CTNND1, CTNND2, CTPS1, CTPS2, CTR9, CUX1, CUX2, CXXC1, DACH2, DAPK3, DAXX, DBP, DCAF1, DCAKD, DCANP1, DCK, DCTD, DDC,
DDI2, DDIT3, DDN, DDX1, DDX17, DDX21, DDX3X, DDX5, DDX54, DEAF1, DEDD, DEDD2, DEK, DENND4A, DEPDC1, DGUOK, DHFR, DHFR2, DHODH, DHX36, DHX38, DIDO1, DLX5, DMAC2L, DMAP1,
DMBX1, DMRT1, DMRT2, DMRT3, DMRTA1, DMRTB1, DMRTC2, DMTF1, DNAJC2, DNMT1, DNTT, DNTTIP1, DNTTIP2, DPF1, DPF2, DPF3, DPPA2, DPPA4, DPRX, DPY30, DPYD, DR1, DRAP1, DRG1, DRGX,
DTL, DTX1, DTYMK, DUT, DUX1, DUX4L4, DUXA, DVL1, DVL2, DYNLL1, E2F1, E2F2, E2F3, E2F4, E2F5, E2F6, E2F7, E2F8, E4F1, EAF1, EAF2, EBF1, EBF2, EBF3, EBF4,
ECD, EDF1, EDRF1, EED, EEF1A1, EEF1D, EFCAB6, EGR1, EGR2, EGR3, EGR4, EHF, EID1, EID2, EID2B, EID3, EIF2AK2, ELF1, ELF2, ELF3, ELF4, ELF5, ELK1, ELK3, ELK4,
ELL, ELL2, ELL3, ELOA, ELOA2, ELOA3BP, ELOA3DP, ELOB, ELOC, ELOF1, ELP1, ELP2, ELP3, ELP4, ELP5, ELP6, EMSY, ENO1, ENTPD8, ENY2, EOMES, EP300, EPAS1, EPC1, EPC2,
ERBB2, ERBB4, ERCC2, ERCC3, ERCC6, EREG, ERF, ERG, ERN1, ERN2, ESF1, ESR1, ESR2, ESRRA, ESRRB, ESRRG, ESX1, ETS1, ETS2, ETV1, ETV2, ETV3, ETV3L, ETV4, ETV5,
ETV6, ETV7, EWSR1, EYA1, EYA2, EYA3, EYA4, EZH1, EZH2, FAAP20, FAM120B, FAM170A, FASLG, FECH, FERD3L, FEV, FEZF1, FEZF2, FGFR1, FHIT, FHL2, FIGLA, FIZ1, FLAD1, FLI1,
FLII, FLNA, FOS, FOSB, FOSL1, FOSL2, FOXA1, FOXA2, FOXA3, FOXB1, FOXB2, FOXC1, FOXC2, FOXD1, FOXD2, FOXD3, FOXD4, FOXD4L1, FOXD4L3, FOXD4L4, FOXD4L5, FOXD4L6, FOXE1, FOXE3, FOXF1,
FOXF2, FOXG1, FOXH1, FOXI1, FOXI2, FOXI3, FOXJ1, FOXJ2, FOXJ3, FOXK1, FOXK2, FOXL1, FOXL2, FOXM1, FOXN1, FOXN2, FOXN3, FOXN4, FOXO1, FOXO3, FOXO4, FOXP1, FOXP2, FOXP3, FOXP4,
FOXQ1, FOXR1, FOXR2, FOXS1, FPGS, FRYL, FSTL3, FUBP1, FUBP3, FXN, GABPA, GABPB1, GABPB2, GARS1, GART, GATA1, GATA2, GATA3, GATA4, GATA5, GATA6, GATAD2A, GATAD2B, GBX1, GBX2,
GCFC2, GCH1, GCM1, GCM2, GFI1, GFI1B, GFPT1, GFPT2, GFUS, GLI1, GLI2, GLI3, GLIS1, GLIS2, GLIS3, GMDS, GMEB1, GMEB2, GMPPA, GMPPB, GMPR, GMPR2, GMPS, GNPNAT1, GPBP1,
GPBP1L1, GPHN, GRHL1, GRHL2, GRHL3, GSX1, GSX2, GTF2A1, GTF2A1L, GTF2A2, GTF2B, GTF2E1, GTF2E2, GTF2F1, GTF2F2, GTF2H1, GTF2H3, GTF2H4, GTF2H5, GTF2I, GTF2IRD1, GTF2IRD2, GTF2IRD2B, GTF3A, GTF3C1,
GTF3C2, GTF3C3, GTF3C4, GTF3C5, GTF3C6, GUCA2B, GUCY1A1, GUCY1A2, GUCY1B1, GUCY2C, GUCY2D, GUCY2F, GUK1, GZF1, HAAO, HABP4, HACE1, HAND1, HAND2, HBP1, HCFC1, HDAC1, HDAC10, HDAC11, HDAC2,
HDAC3, HDAC4, HDAC5, HDAC6, HDAC7, HDAC8, HDAC9, HDC, HDGF, HDGFL2, HELB, HELLS, HELT, HELZ2, HES1, HES2, HES3, HES4, HES5, HES6, HES7, HESX1, HEXIM1, HEXIM2, HEY1,
HEY2, HEYL, HHEX, HIC1, HIC2, HIF1A, HIF1AN, HIF3A, HINFP, HINT1, HIP1, HIPK1, HIPK2, HIPK3, HIRA, HIVEP1, HIVEP2, HIVEP3, HLF, HLTF, HLX, HMBOX1, HMBS, HMG20A, HMG20B,
HMGA1, HMGA2, HMGN5, HMX1, HMX2, HMX3, HNF1A, HNF1B, HNF4A, HNF4G, HNRNPD, HNRNPDL, HNRNPK, HNRNPUL1, HOMEZ, HOPX, HOXA1, HOXA10, HOXA11, HOXA13, HOXA2, HOXA3, HOXA4, HOXA5, HOXA6,
HOXA7, HOXA9, HOXB1, HOXB13, HOXB2, HOXB3, HOXB4, HOXB5, HOXB6, HOXB7, HOXB8, HOXB9, HOXC10, HOXC11, HOXC12, HOXC13, HOXC4, HOXC5, HOXC6, HOXC8, HOXC9, HOXD1, HOXD10, HOXD11, HOXD12,
HOXD13, HOXD3, HOXD4, HOXD8, HOXD9, HPRT1, HR, HSF1, HSF2, HSF2BP, HSF4, HSF5, HSPA8, HTATSF1, HTR2B, HTR2C, HTT, IBA57, ICE1, ICE2, ID1, ID2, ID3, ID4, IDO1,
IFI16, IFT57, IGHMBP2, IKBKG, IKZF1, IKZF2, IKZF3, IKZF4, IKZF5, IL16, IL33, ILF2, ILF3, IMPDH1, IMPDH2, ING2, ING3, ING5, INO80B, INO80C, INO80D, INO80E, INSM1, INSM2, IRAK1BP1,
IREB2, IRF1, IRF2, IRF2BP1, IRF2BP2, IRF3, IRF4, IRF5, IRF6, IRF7, IRF8, IRF9, IRX3, IRX5, ISX, ITGB1BP1, ITGB3BP, IVNS1ABP, IWS1, JADE1, JARID2, JAZF1, JDP2, JMJD1C, JMJD6,
JUN, JUNB, JUND, KANK1, KANK2, KARS1, KAT2A, KAT2B, KAT5, KAT6A, KAT6B, KAT7, KAT8, KCNIP3, KCTD1, KDM1A, KDM1B, KDM2A, KDM2B, KDM3A, KDM3B, KDM4A, KDM4B, KDM4C, KDM4D,
KDM4E, KDM5A, KDM5B, KDM5C, KDM7A, KDM8, KEAP1, KHDRBS1, KHDRBS2, KHDRBS3, KHSRP, KLF1, KLF10, KLF11, KLF12, KLF13, KLF15, KLF16, KLF17, KLF2, KLF3, KLF4, KLF5, KLF6, KLF7,
KLF8, KLF9, KLHL31, KMO, KMT2A, KMT2B, KMT2C, KMT2D, KMT2E, KMT5A, KMT5B, KMT5C, KYNU, L3MBTL1, L3MBTL2, L3MBTL3, L3MBTL4, LBH, LBX1, LBX2, LCOR, LCORL, LDB1, LDHC, LEF1,
LEO1, LHX1, LHX2, LHX3, LHX4, LHX5, LHX6, LHX8, LIAS, LIF, LIG1, LIG3, LIG4, LIMD1, LIN52, LIN54, LIN9, LIPT2, LITAF, LMCD1, LMO2, LMO3, LMO4, LMX1A, LMX1B,
LOXL2, LPIN1, LPIN2, LPXN, LRIF1, LRPPRC, LRRFIP1, LSM10, LSM11, LTF, LYL1, LZTS1, MACC1, MAD2L2, MAF, MAF1, MAFA, MAFB, MAFF, MAFG, MAFK, MAGEA1, MAGOH, MAK, MAML1,
MAML2, MAML3, MAMLD1, MAMSTR, MAP2K6, MAP3K7, MAP3K9, MAPDA, MAPK1, MAPK11, MAPK12, MAPK13, MAPK14, MAPK3, MAT1A, MAT2A, MAT2B, MAX, MAZ, MBD1, MBD2, MBD3, MBD3L1, MBD3L3, MBD3L4,
MBTD1, MCIDAS, MCRS1, MCTS1, MDFIC, ME1, MEAF6, MECOM, MECP2, MED1, MED10, MED11, MED12, MED12L, MED13, MED13L, MED14, MED15, MED16, MED17, MED18, MED19, MED20, MED21, MED22,
MED23, MED24, MED25, MED26, MED27, MED28, MED29, MED30, MED31, MED4, MED6, MED7, MED8, MED9, MEF2A, MEF2C, MEF2D, MEIS1, MEIS2, MEN1, MEOX1, MEOX2, MESP1, MESP2, MGA,
MIDEAS, MIER1, MIER2, MIER3, MITF, MIXL1, MKX, MLF1, MLLT1, MLLT10, MLLT3, MLX, MLXIP, MLXIPL, MMAA, MMAB, MMACHC, MMS19, MNAT1, MNDA, MNT, MNX1, MOCOS, MOCS1, MOCS2,
MOCS3, MORF4L1, MORF4L2, MOV10, MPHOSPH8, MPI, MRGBP, MRPL12, MRTFA, MRTFB, MSC, MSGN1, MSL3, MSX1, MSX2, MT-ATP6, MT-ATP8, MTA1, MTAP, MTERF1, MTERF2, MTERF3, MTERF4, MTF1, MTHFD1,
MTHFD1L, MTHFD2, MTHFD2L, MTPAP, MXD1, MXD3, MXD4, MXI1, MYB, MYBBP1A, MYBL1, MYBL2, MYC, MYCBP, MYCBP2, MYEF2, MYF5, MYF6, MYNN, MYOCD, MYOD1, MYOG, MYPOP, MYRF, MYSM1,
MYT1, MYT1L, MZF1, NAA15, NAB1, NAB2, NACA, NACC1, NACC2, NADK, NADK2, NADSYN1, NAMPT, NANOG, NAPRT, NAT14, NCBP1, NCBP2, NCOA1, NCOA2, NCOA3, NCOA4, NCOA5, NCOA6, NCOA7,
NCOR1, NCOR2, NDN, NDUFA10, NEDD4L, NELFA, NELFB, NELFCD, NELFE, NEUROD1, NEUROD2, NEUROD4, NEUROD6, NEUROG1, NEUROG2, NEUROG3, NEXMIF, NFAT5, NFATC1, NFATC2, NFATC3, NFATC4, NFE2, NFE2L1, NFE2L2,
NFE2L3, NFE4, NFIA, NFIB, NFIC, NFIL3, NFIX, NFKB1, NFKB2, NFKBIB, NFKBIZ, NFRKB, NFS1, NFX1, NFXL1, NFYA, NFYB, NFYC, NHLH1, NHLH2, NIF3L1, NIFK, NIPSNAP2, NKAP, NKRF,
NKX2-1, NKX2-2, NKX2-3, NKX2-5, NKX2-6, NKX2-8, NKX3-1, NKX3-2, NKX6-1, NKX6-3, NLK, NME1, NME3, NME4, NME5, NME6, NME7, NME8, NME9, NMI, NMNAT1, NMNAT2, NMNAT3, NMRK1, NMRK2,
NOBOX, NOC2L, NOCT, NOL11, NONO, NOTCH1, NOTCH2, NOTCH3, NOTCH4, NOTO, NOXRED1, NPAS1, NPAS2, NPAS3, NPAS4, NPAT, NPM3, NPPA, NPPB, NPPC, NPR1, NPR2, NR0B1, NR0B2, NR1D1,
NR1D2, NR1H2, NR1H3, NR1H4, NR1I2, NR1I3, NR2C1, NR2C2, NR2C2AP, NR2E1, NR2E3, NR2F1, NR2F2, NR2F6, NR3C1, NR3C2, NR4A1, NR4A2, NR4A3, NR5A1, NR5A2, NR6A1, NRBF2, NRBP1, NRF1,
NRIP1, NRIP2, NRL, NSD1, NSD2, NSD3, NT5E, NUDT21, NUP107, NUP133, NUP153, NUP155, NUP160, NUP188, NUP205, NUP210, NUP214, NUP35, NUP37, NUP42, NUP43, NUP50, NUP54, NUP58, NUP62,
NUP85, NUP88, NUP93, NUP98, NUPR1, OAT, OLIG1, OLIG2, OLIG3, ONECUT1, ONECUT2, ONECUT3, OSR1, OTP, OVOL1, OVOL2, OVOL3, PA2G4, PABPN1, PADI4, PAF1, PAICS, PANK1, PANK2, PANK3,
PANK4, PAPOLA, PAPOLB, PAPSS1, PAPSS2, PARP1, PARP14, PARP15, PATZ1, PAWR, PAX1, PAX2, PAX3, PAX4, PAX5, PAX6, PAX7, PAX8, PAX9, PAXBP1, PAXIP1, PBRM1, PBX1, PBX2, PBX3,
PBX4, PCBD1, PCBD2, PCF11, PCGF1, PCGF2, PCGF3, PCGF5, PCGF6, PCLAF, PCNA, PDPK1, PDX1, PDXK, PEG3, PELP1, PER1, PER2, PER3, PERM1, PFAS, PGM3, PGR, PHB1, PHB2,
PHF1, PHF10, PHF11, PHF12, PHF19, PHF2, PHF20, PHF21A, PHF3, PHF5A, PHF6, PHF8, PHOX2A, PHOX2B, PHRF1, PHTF1, PHTF2, PIAS1, PIAS2, PIAS3, PIAS4, PIR, PITX1, PITX2, PITX3,
PKLR, PKN1, PKN2, PKNOX1, PLAG1, PLAGL1, PLAGL2, PLTP, PML, PMM1, PMM2, PNN, PNP, PNPO, PNRC1, PNRC2, POLA1, POLA2, POLB, POLD1, POLD2, POLD3, POLD4, POLE, POLE2,
POLE3, POLE4, POLG, POLG2, POLH, POLI, POLK, POLL, POLM, POLN, POLQ, POLR1A, POLR1B, POLR1C, POLR1D, POLR1E, POLR1F, POLR1G, POLR1H, POLR2A, POLR2B, POLR2C, POLR2D, POLR2E, POLR2F,
POLR2G, POLR2H, POLR2I, POLR2J, POLR2K, POLR2L, POLR2M, POLR3A, POLR3B, POLR3C, POLR3D, POLR3F, POLR3G, POLR3GL, POLR3H, POLR3K, POLRMT, POM121, POU1F1, POU2AF1, POU2F1, POU2F2, POU2F3, POU3F1, POU3F2,
POU3F3, POU3F4, POU4F1, POU4F2, POU5F1, POU5F1B, POU5F2, POU6F1, POU6F2, PPARA, PPARD, PPARG, PPARGC1A, PPARGC1B, PPAT, PPCDC, PPCS, PPM1A, PPOX, PPP1R10, PPP1R13L, PPP1R1B, PPP1R8, PPP5C, PPRC1,
PQBP1, PRAME, PRDM1, PRDM10, PRDM12, PRDM13, PRDM14, PRDM15, PRDM16, PRDM2, PRDM4, PRDM5, PRDM6, PRDM8, PRDM9, PREB, PRG3, PRIM1, PRIM2, PRIMPOL, PRKAA1, PRKAA2, PRKAG2, PRKCB, PRKN,
PRMT5, PRMT6, PRMT7, PROX1, PROX2, PRPS1, PRPS1L1, PRPS2, PRPSAP1, PRPSAP2, PRR13, PRTFDC1, PSAT1, PSIP1, PSMC5, PSPC1, PSTK, PTF1A, PTGER3, PTH, PTMA, PTOV1, PTPN14, PTS, PTTG1,
PUF60, PURA, PURB, PWP1, PYCR1, PYCR2, PYCR3, QDPR, QPRT, QTRT1, QTRT2, RAE1, RAMP2, RANBP2, RARA, RARB, RARG, RASL11A, RAX, RAX2, RB1, RB1CC1, RBBP4, RBBP5, RBBP7,
RBL1, RBL2, RBM15B, RBM39, RBM8A, RBMX, RBPJ, RBPJL, RBPMS, RCBTB1, RCOR1, RCOR2, RCOR3, REL, RELA, RELB, RERE, REST, REV1, REV3L, RFC1, RFC3, RFK, RFX1, RFX2,
RFX3, RFX4, RFX5, RFX6, RFX8, RFXANK, RGS12, RHOXF1, RING1, RIOX1, RIOX2, RIPPLY1, RIPPLY3, RLF, RLIM, RNASEH1, RNASEK, RNF10, RNF111, RNF14, RNF2, RNF4, RNGTT, RNMT, RNPS1,
RO60, RORA, RORC, RP2, RPAP1, RPAP2, RPL10, RPL10A, RPL11, RPL12, RPL13, RPL13A, RPL14, RPL15, RPL18, RPL18A, RPL19, RPL21, RPL22, RPL23, RPL23A, RPL24, RPL26, RPL26L1, RPL27,
RPL27A, RPL28, RPL29, RPL3, RPL30, RPL31, RPL32, RPL34, RPL35, RPL35A, RPL36, RPL36A, RPL37, RPL37A, RPL38, RPL39, RPL3L, RPL4, RPL41, RPL5, RPL6, RPL7, RPL7A, RPL8, RPL9,
RPLP0, RPLP1, RPLP2, RPRD1B, RPS10, RPS11, RPS12, RPS13, RPS14, RPS15, RPS15A, RPS16, RPS17, RPS18, RPS19, RPS2, RPS20, RPS21, RPS23, RPS24, RPS25, RPS27, RPS27A, RPS28, RPS29,
RPS3, RPS3A, RPS4X, RPS4Y1, RPS5, RPS6, RPS7, RPS8, RPS9, RPSA, RRAGC, RREB1, RRM1, RRM2, RRM2B, RRN3, RRP8, RSAD1, RSF1, RTF1, RTRAF, RUNX1, RUNX1T1, RUNX2, RUNX3,
RUVBL1, RUVBL2, RXRA, RXRB, RXRG, RYBP, SAFB, SAFB2, SALL1, SALL2, SALL3, SALL4, SAMD4B, SAP130, SAP18, SAP25, SAP30, SAP30BP, SAP30L, SARNP, SARS1, SARS2, SATB1, SATB2, SBNO2,
SCAF1, SCAI, SCAND1, SCMH1, SCML1, SCML2, SCML4, SCRT1, SCRT2, SCX, SCYL1, SEC14L2, SEH1L, SEPSECS, SERPINE1, SERTAD1, SERTAD2, SERTAD3, SETD1A, SETD1B, SETD2, SETD3, SETD7, SETDB1, SETSIP,
SETX, SF1, SFMBT1, SFPQ, SFSWAP, SGF29, SHMT1, SHOX, SIM1, SIM2, SIN3A, SIN3B, SIRT1, SIRT2, SIRT7, SIX1, SIX3, SIX4, SIX5, SKI, SKIC8, SKIL, SKOR1, SKOR2, SLBP,
SLC11A2, SLC25A13, SLC25A33, SLC25A38, SLC25A39, SLC26A1, SLC26A2, SLC2A4RG, SLC30A9, SLC35B2, SLC35B3, SLC35D1, SLIRP, SLTM, SMAD1, SMAD2, SMAD3, SMAD4, SMAD5, SMAD6, SMAD7, SMAD9, SMARCA1, SMARCA2, SMARCA4,
SMARCA5, SMARCB1, SMARCC1, SMARCC2, SMARCD2, SMARCD3, SMURF2, SMYD1, SMYD2, SNAI2, SNAI3, SNAPC1, SNAPC2, SNAPC3, SNAPC4, SNAPC5, SND1, SNF8, SNRPB, SNRPD3, SNRPE, SNRPF, SNRPG, SNW1, SOHLH1,
SOX1, SOX10, SOX11, SOX12, SOX13, SOX14, SOX15, SOX17, SOX18, SOX2, SOX21, SOX3, SOX30, SOX4, SOX5, SOX6, SOX7, SOX8, SOX9, SP1, SP100, SP110, SP2, SP3, SP4,
SP5, SP6, SP7, SP8, SP9, SPATA22, SPATA24, SPDEF, SPEN, SPI1, SPIB, SPIC, SPIN1, SPOCD1, SPR, SPRTN, SPTA1, SPTB, SPZ1, SRA1, SRCAP, SREBF1, SREBF2, SRF, SRFBP1,
SRRM1, SRRT, SRSF1, SRSF11, SRSF2, SRSF3, SRSF4, SRSF5, SRSF6, SRSF7, SRSF9, SRY, SS18, SS18L1, SSBP3, SSRP1, SSX1, SSX3, SSX5, SSX7, ST18, STAT1, STAT2, STAT3, STAT4,
STAT5A, STAT5B, STAT6, STOML2, SUB1, SUCLA2, SUDS3, SUPT16H, SUPT3H, SUPT4H1, SUPT5H, SUPT6H, SUPT7L, SURF1, SUV39H1, SUV39H2, SUZ12, SYCP1, TAAR1, TADA1, TADA2A, TADA2B, TADA3, TAF1, TAF10,
TAF11, TAF12, TAF13, TAF1A, TAF1B, TAF1C, TAF1D, TAF1L, TAF2, TAF3, TAF4, TAF4B, TAF5, TAF5L, TAF6, TAF6L, TAF7, TAF8, TAF9, TAF9B, TAL1, TAL2, TARDBP, TBL1X, TBL1XR1,
TBL1Y, TBP, TBPL1, TBPL2, TBR1, TBX1, TBX10, TBX15, TBX18, TBX19, TBX2, TBX20, TBX21, TBX22, TBX3, TBX4, TBX5, TBX6, TBXT, TCEA1, TCEA2, TCEA3, TCEAL1, TCEAL2, TCEAL3,
TCEAL4, TCEAL5, TCEAL7, TCEAL8, TCEANC, TCEANC2, TCERG1, TCF12, TCF15, TCF19, TCF20, TCF21, TCF24, TCF25, TCF3, TCF4, TCF7, TCF7L1, TCF7L2, TCFL5, TCIRG1, TCOF1, TCP10L, TDG, TEAD1,
TEAD2, TEAD3, TEAD4, TEF, TEFM, TENM1, TENT4A, TENT4B, TERF2IP, TERT, TET1, TEX12, TFAM, TFAP2A, TFAP2B, TFAP2C, TFAP2D, TFAP2E, TFAP4, TFB1M, TFB2M, TFCP2, TFCP2L1, TFDP1, TFDP2,
TFDP3, TFE3, TFEB, TFEC, TFPT, TGFB1, TGFB1I1, TGIF1, TGIF2LX, TGIF2LY, TGS1, THAP1, THAP11, THAP7, THOC1, THRA, THRAP3, THRB, THRSP, TIMELESS, TK1, TK2, TLE1, TLE2, TLE3,
TLE4, TLE5, TLX2, TMEM14C, TMEM18, TMF1, TNIP2, TOPORS, TOX2, TOX3, TP53, TP53BP1, TP53INP1, TP53INP2, TP63, TP73, TPH1, TPH2, TPK1, TPR, TRAF7, TRAPPC2, TRERF1, TRIB3, TRIM22,
TRIM24, TRIM27, TRIM28, TRIM29, TRIM33, TRIM37, TRIP11, TRIP13, TRIP4, TRIP6, TRNP1, TRPS1, TRRAP, TSC22D1, TSC22D4, TSHZ1, TSHZ2, TSHZ3, TSPO, TSPYL2, TTF1, TTF2, TTLL5, TWIST1, TWIST2,
TWNK, TXK, TXLNG, TXN, TXNIP, TYMP, TYMS, U2AF2, UAP1, UBA52, UBB, UBC, UBE2D1, UBE2D3, UBE2L3, UBP1, UBTF, UCHL5, UCK1, UCK2, UCKL1, UCN2, UGDH, UGP2, UHRF1,
UIMC1, UMPS, UNCX, UPF3B, UPP1, UPP2, UPRT, URAD, URI1, UROD, UROS, USF1, USF2, USP16, USP21, USP22, USP9X, UTF1, UTP4, UXS1, UXT, VAX1, VAX2, VCP, VDR,
VEZF1, VGLL1, VGLL2, VGLL3, VGLL4, VIPAS39, VOPP1, VPS25, VPS36, VPS72, VPS9D1, VSX1, VSX2, WAC, WASL, WDR5, WRN, WRNIP1, WT1, WTIP, WWC1, WWTR1, XAB2, XBP1, XRCC5,
XRCC6, XRN2, YAF2, YAP1, YBX1, YBX2, YBX3, YEATS4, YLPM1, YY1, YY1AP1, YY2, ZBED6, ZBTB1, ZBTB10, ZBTB11, ZBTB12, ZBTB14, ZBTB16, ZBTB17, ZBTB18, ZBTB2, ZBTB20, ZBTB21, ZBTB22,
ZBTB24, ZBTB25, ZBTB26, ZBTB3, ZBTB32, ZBTB33, ZBTB34, ZBTB35, ZBTB37, ZBTB38, ZBTB39, ZBTB4, ZBTB40, ZBTB41, ZBTB42, ZBTB43, ZBTB44, ZBTB45, ZBTB46, ZBTB47, ZBTB48, ZBTB49, ZBTB5, ZBTB6, ZBTB7A,
ZBTB7B, ZBTB8A, ZBTB8B, ZBTB9, ZC3H8, ZCCHC12, ZEB1, ZEB2, ZFAT, ZFHX2, ZFHX3, ZFHX4, ZFP1, ZFP14, ZFP2, ZFP28, ZFP3, ZFP30, ZFP37, ZFP41, ZFP42, ZFP57, ZFP62, ZFP64, ZFP69,
ZFP69B, ZFP82, ZFP90, ZFP92, ZFPM1, ZFPM2, ZFX, ZFY, ZGLP1, ZGPAT, ZHX1, ZHX2, ZHX3, ZIC1, ZIC2, ZIC3, ZIK1, ZIM2, ZIM3, ZKSCAN1, ZKSCAN2, ZKSCAN3, ZKSCAN4, ZKSCAN5, ZKSCAN7,
ZKSCAN8, ZMIZ1, ZMIZ2, ZMYM2, ZMYND11, ZMYND15, ZNF10, ZNF100, ZNF101, ZNF107, ZNF112, ZNF114, ZNF117, ZNF12, ZNF121, ZNF124, ZNF132, ZNF133, ZNF134, ZNF135, ZNF136, ZNF138, ZNF14, ZNF140, ZNF141,
ZNF142, ZNF143, ZNF148, ZNF154, ZNF155, ZNF157, ZNF16, ZNF160, ZNF165, ZNF169, ZNF17, ZNF174, ZNF175, ZNF18, ZNF180, ZNF181, ZNF182, ZNF184, ZNF189, ZNF19, ZNF195, ZNF197, ZNF2, ZNF20, ZNF200,
ZNF202, ZNF205, ZNF208, ZNF211, ZNF212, ZNF213, ZNF214, ZNF215, ZNF217, ZNF219, ZNF22, ZNF221, ZNF222, ZNF223, ZNF224, ZNF225, ZNF226, ZNF227, ZNF229, ZNF23, ZNF230, ZNF232, ZNF233, ZNF234, ZNF235,
ZNF236, ZNF239, ZNF24, ZNF248, ZNF25, ZNF250, ZNF251, ZNF253, ZNF254, ZNF256, ZNF257, ZNF26, ZNF260, ZNF263, ZNF264, ZNF266, ZNF267, ZNF268, ZNF273, ZNF274, ZNF275, ZNF276, ZNF277, ZNF28, ZNF280A,
ZNF280B, ZNF280C, ZNF280D, ZNF281, ZNF282, ZNF283, ZNF284, ZNF285, ZNF286A, ZNF286B, ZNF287, ZNF292, ZNF296, ZNF3, ZNF30, ZNF300, ZNF302, ZNF304, ZNF311, ZNF316, ZNF317, ZNF318, ZNF319, ZNF32, ZNF320,
ZNF322, ZNF324, ZNF324B, ZNF326, ZNF329, ZNF331, ZNF333, ZNF334, ZNF335, ZNF337, ZNF33A, ZNF33B, ZNF34, ZNF341, ZNF343, ZNF345, ZNF347, ZNF35, ZNF350, ZNF354A, ZNF354B, ZNF354C, ZNF358, ZNF362, ZNF366,
ZNF367, ZNF37A, ZNF382, ZNF383, ZNF384, ZNF385A, ZNF391, ZNF394, ZNF395, ZNF396, ZNF397, ZNF398, ZNF404, ZNF407, ZNF408, ZNF41, ZNF410, ZNF414, ZNF415, ZNF416, ZNF417, ZNF418, ZNF419, ZNF420, ZNF423,
ZNF425, ZNF426, ZNF429, ZNF43, ZNF430, ZNF431, ZNF432, ZNF433, ZNF436, ZNF438, ZNF439, ZNF44, ZNF440, ZNF441, ZNF442, ZNF443, ZNF444, ZNF445, ZNF446, ZNF449, ZNF45, ZNF451, ZNF454, ZNF460, ZNF461,
ZNF462, ZNF467, ZNF468, ZNF469, ZNF470, ZNF471, ZNF473, ZNF479, ZNF48, ZNF480, ZNF483, ZNF484, ZNF485, ZNF486, ZNF488, ZNF490, ZNF491, ZNF492, ZNF493, ZNF496, ZNF497, ZNF500, ZNF501, ZNF502, ZNF503,
ZNF506, ZNF507, ZNF510, ZNF511, ZNF512, ZNF512B, ZNF513, ZNF514, ZNF516, ZNF517, ZNF518A, ZNF518B, ZNF519, ZNF521, ZNF524, ZNF526, ZNF527, ZNF528, ZNF529, ZNF530, ZNF532, ZNF534, ZNF536, ZNF540, ZNF541,
ZNF543, ZNF544, ZNF546, ZNF547, ZNF548, ZNF549, ZNF550, ZNF551, ZNF552, ZNF554, ZNF555, ZNF556, ZNF557, ZNF558, ZNF559, ZNF560, ZNF561, ZNF562, ZNF563, ZNF564, ZNF565, ZNF566, ZNF567, ZNF568, ZNF569,
ZNF57, ZNF570, ZNF571, ZNF572, ZNF573, ZNF574, ZNF575, ZNF576, ZNF577, ZNF578, ZNF579, ZNF580, ZNF581, ZNF582, ZNF583, ZNF584, ZNF585A, ZNF585B, ZNF586, ZNF587, ZNF592, ZNF593, ZNF594, ZNF596, ZNF597,
ZNF599, ZNF600, ZNF605, ZNF606, ZNF607, ZNF610, ZNF611, ZNF613, ZNF614, ZNF615, ZNF616, ZNF618, ZNF619, ZNF620, ZNF621, ZNF623, ZNF624, ZNF625, ZNF626, ZNF627, ZNF628, ZNF629, ZNF630, ZNF638, ZNF639,
ZNF641, ZNF644, ZNF646, ZNF648, ZNF649, ZNF652, ZNF653, ZNF654, ZNF655, ZNF658, ZNF660, ZNF662, ZNF664, ZNF665, ZNF667, ZNF668, ZNF669, ZNF670, ZNF671, ZNF672, ZNF674, ZNF675, ZNF676, ZNF677, ZNF679,
ZNF680, ZNF681, ZNF682, ZNF683, ZNF684, ZNF687, ZNF688, ZNF689, ZNF69, ZNF692, ZNF696, ZNF697, ZNF699, ZNF7, ZNF70, ZNF700, ZNF701, ZNF703, ZNF705A, ZNF705D, ZNF705G, ZNF707, ZNF708, ZNF709, ZNF71,
ZNF710, ZNF711, ZNF713, ZNF714, ZNF716, ZNF718, ZNF721, ZNF726, ZNF727, ZNF729, ZNF730, ZNF732, ZNF735, ZNF736, ZNF737, ZNF74, ZNF740, ZNF746, ZNF749, ZNF750, ZNF75A, ZNF75D, ZNF76, ZNF761, ZNF763,
ZNF764, ZNF765, ZNF766, ZNF768, ZNF77, ZNF770, ZNF771, ZNF772, ZNF773, ZNF774, ZNF775, ZNF776, ZNF777, ZNF778, ZNF780A, ZNF780B, ZNF781, ZNF782, ZNF784, ZNF785, ZNF786, ZNF787, ZNF789, ZNF79, ZNF790,
ZNF791, ZNF792, ZNF793, ZNF799, ZNF8, ZNF80, ZNF800, ZNF805, ZNF808, ZNF81, ZNF812P, ZNF813, ZNF816, ZNF821, ZNF823, ZNF827, ZNF829, ZNF83, ZNF835, ZNF836, ZNF837, ZNF84, ZNF841, ZNF844, ZNF845,
ZNF846, ZNF85, ZNF850, ZNF860, ZNF862, ZNF865, ZNF875, ZNF878, ZNF879, ZNF883, ZNF891, ZNF90, ZNF91, ZNF92, ZNF93, ZNF98, ZNF99, ZSCAN1, ZSCAN10, ZSCAN16, ZSCAN18, ZSCAN2, ZSCAN20, ZSCAN21, ZSCAN22,
ZSCAN23, ZSCAN25, ZSCAN26, ZSCAN29, ZSCAN30, ZSCAN31, ZSCAN32, ZSCAN4, ZSCAN5A, ZSCAN5B, ZSCAN9, ZXDA, ZXDB, ZXDC, ZZZ3

Set: heterocycle biosynthetic process
The chemical reactions and pathways resulting in the formation of heterocyclic compounds, those with a cyclic molecular structure and at least two different atoms in the ring (or rings). (Gene Ontology, GO_0018130)
Link: http://amigo.geneontology.org/amigo/term/GO:0018130
